neuroblast migration (GO:0097402)
Mus musculus, miEAA, GO Annotations indirect mature

microRNAs (16):
mmu-miR-149-5p mmu-miR-15a-5p mmu-miR-181a-5p mmu-miR-19b-3p mmu-miR-1a-3p mmu-miR-206-3p mmu-miR-222-3p mmu-miR-24-3p mmu-miR-26a-5p mmu-miR-301b-3p mmu-miR-3109-3p mmu-miR-324-3p mmu-miR-362-5p mmu-miR-425-5p mmu-miR-758-3p mmu-miR-7b-5p
